Hiatal Hernia
Homo sapiens, Enrichr library DisGeNET

Set type: genes associated with a disease
Resource: https://www.disgenet.org

Genes (25):
TP53RK, ALDH18A1, ATP7A, CYP2C19, NUP107, LAGE3, NIPBL, OSGEP, GPHN, SLC6A5, TPRKB, TNXB, TCF4, IL12B, GLRA1, PORCN, WDR73, SPECC1L, ADAMTS2, GLRB, ZNF592, CHST14, SLC2A10, COL3A1, TGFB3
